Organism: Homo sapiens
Source: Enrichr library Rummagene signatures
Set type: gene sets mined from supplementary tables of open-access papers
Resource: https://rummagene.com/

Labelled down (11):
- ANKRD35 (ankyrin repeat domain 35)
- CNTNAP2 (contactin associated protein 2)
- CXCL14 (C-X-C motif chemokine ligand 14)
- DHX37 (DEAH-box helicase 37)
- GRB7 (growth factor receptor bound protein 7)
- PLPP1 (phospholipid phosphatase 1)
- SASS6 (SAS-6 centriolar assembly protein)
- SCN4A (sodium voltage-gated channel alpha subunit 4)
- SH3D19 (SH3 domain containing 19)
- VCL (vinculin)
- WDR72 (WD repeat domain 72)

Gene list: PMC3145766-pone.0022856.s007.xlsx-Down-reg-overrep-bp-BINGO-Unnamed 11
Study: PMC3145766
